# lipase activity

Organism: Aspergillus nidulans FGSC A4
Source: Gene Ontology annotations
Aspect: molecular function
Evidence codes: IBA biological aspect of ancestor; IEA electronic annotation

Catalysis of the hydrolysis of a lipid.

Genes annotated directly (1):
- ANIA_07747 (bifunctional triacylglycerol lipase/ester hydrolase): enables, IEA

Genes annotated directly: enables, IBA (5):
ANIA_03661, ANIA_08025, ANIA_08500, ANIA_08743, cut4

Further genes annotated to more specific terms (50):
- AN0408
- ANIA_00392 (endonuclease/exonuclease/phosphatase family protein)
- ANIA_00664 (protein plcA)
- ANIA_01675 (lysophospholipase family protein)
- ANIA_01713 (putative Patatin family phospholipase)
- ANIA_01798 (putative ab-hydrolase associated lipase)
- ANIA_01799 (putative secretory lipase)
- ANIA_02336 (putative phosphatidylglycerol specific phospholipase C)
- ANIA_02586 (uncharacterized protein)
- ANIA_02720 (alpha/beta fold hydrolase)
- ANIA_02947 (putative phosphoinositide-specific phospholipase C)
- ANIA_03084 (lipase ROG1 family protein)
- ANIA_03132 (putative Zn-dependent hydrolase/oxidoreductase family protein)
- ANIA_03276 (SDR family oxidoreductase)
- ANIA_03318 (uncharacterized protein)
- ANIA_03927 (inositol phosphosphingolipid phospholipase)
- ANIA_04046 (putative alpha/beta hydrolase)
- ANIA_04055 (acid phosphatase PHOa)
- ANIA_04531 (alpha/beta fold hydrolase)
- ANIA_04684 (sterol esterase)
- ANIA_05183 (alpha/beta hydrolase)
- ANIA_05379 (SDR family oxidoreductase)
- ANIA_05402 (uncharacterized protein)
- ANIA_05804 (DDHD family phospholipase)
- ANIA_06211 (protein plaA)
- ANIA_06555 (putative hydrolase, alpha/beta fold family)
- ANIA_06621 (alpha/beta hydrolase)
- ANIA_06773 (uncharacterized protein)
- ANIA_06950 (uncharacterized protein)
- ANIA_07142 (protein pacA)
- ANIA_07233 (alpha/beta fold hydrolase)
- ANIA_07292 (alpha/beta fold hydrolase)
- ANIA_07403 (alpha/beta hydrolase)
- ANIA_07604 (DDHD family phospholipase)
- ANIA_07691 (protein plcB)
- ANIA_07792 (uncharacterized protein)
- ANIA_08546 (putative phosphatidylglycerol specific phospholipase)
- ANIA_08812 (putative ABC transporter)
- ANIA_09106 (triglyceride lipase)
- ANIA_09241 (uncharacterized protein)
- ANIA_09410 (lipase ROG1 family protein)
- ANIA_10421 (MBL fold metallo-hydrolase)
- ANIA_10747 (putative Patatin-like serine hydrolase)
- ANIA_10805 (putative lipase)
- ANIA_10875 (SDR family oxidoreductase)
- atg15 (triglyceride lipase ATG15)
- nte1 (lysophospholipase)
- pld2 (putative phospholipase D (PLD))
- pld3 (phospholipase D)
- pldA (protein pldA)

Identifier: GO:0016298
Parent terms: is a hydrolase activity, acting on ester bonds
Child terms with annotated genes: sterol ester esterase activity (3); triacylglycerol lipase activity (13); monoacylglycerol lipase activity (5); phospholipase activity (31)
